# neurotrophin TRKC receptor binding (GO:0005170)

Organism: Homo sapiens
Source: miEAA, GO Annotations indirect mature

microRNAs (59):
- hsa-miR-548av-5p
- hsa-miR-548c-5p
- hsa-miR-6829-3p
- hsa-miR-6715b-3p
- hsa-miR-548au-5p
- hsa-miR-548ad-5p
- hsa-miR-3680-5p
- hsa-miR-6715a-3p
- hsa-miR-548y
- hsa-miR-5590-3p
- hsa-miR-496
- hsa-miR-92a-3p
- hsa-miR-1179
- hsa-miR-548i
- hsa-miR-548am-5p
- hsa-miR-7157-5p
- hsa-miR-6747-3p
- hsa-miR-548o-5p
- hsa-miR-548w
- hsa-miR-500b-5p
- hsa-miR-454-5p
- hsa-miR-4799-5p
- hsa-miR-6778-3p
- hsa-miR-548ak
- hsa-miR-548l
- hsa-miR-335-5p
- hsa-miR-4310
- hsa-miR-576-5p
- hsa-miR-548ar-5p
- hsa-miR-548ay-5p
- hsa-miR-3692-3p
- hsa-miR-4798-3p
- hsa-miR-6787-3p
- hsa-miR-548ab
- hsa-miR-142-5p
- hsa-miR-548bb-5p
- hsa-miR-548a-5p
- hsa-miR-548d-5p
- hsa-miR-548as-5p
- hsa-miR-4639-3p
- hsa-miR-501-5p
- hsa-miR-548k
- hsa-miR-559
- hsa-miR-6791-3p
- hsa-miR-548ae-5p
- hsa-miR-1305
- hsa-miR-8054
- hsa-miR-6883-3p
- hsa-miR-4263
- hsa-miR-6794-3p
- hsa-miR-3938
- hsa-miR-548h-5p
- hsa-miR-6836-3p
- hsa-miR-548b-5p
- hsa-miR-362-5p
- hsa-miR-548ap-5p
- hsa-miR-10a-3p
- hsa-miR-548aq-5p
- hsa-miR-548j-5p
